oxidoreductase activity, acting on NAD(P)H, heme protein as acceptor
Homo sapiens, Gene Ontology annotations

Catalysis of an oxidation-reduction (redox) reaction in which NADH or NADPH acts as a hydrogen or electron donor and reduces a heme protein.

Identifier: GO:0016653
Synonyms: oxidoreductase activity, acting on NADH or NADPH, haem protein as acceptor
Parent terms: is a oxidoreductase activity, acting on NAD(P)H
Child terms with annotated genes: NADPH-hemoprotein reductase activity (3); cytochrome-b5 reductase activity, acting on NAD(P)H (7)
Aspect: molecular function
Evidence codes: IDA direct assay; IEA electronic annotation

Genes annotated directly (3):
- AMBP (alpha-1-microglobulin/bikunin precursor): enables, IDA PMID:15683711
- CYB5R4 (cytochrome b5 reductase 4): enables, IDA PMID:15131110; IEA
- NDOR1 (NADPH dependent diflavin oxidoreductase 1): enables, IDA PMID:12871938

Further genes annotated to more specific terms (7):
CYB5R1, CYB5R2, CYB5R3, CYB5R5, MTRR, NQO1, POR
